# mmu-miR-186-3p

Organism: Mus musculus
Source: DIANA-TarBase v9

Targets supported by qCLASH (1):
- Slc12a6 (solute carrier family 12, member 6)
